# neonatal respiratory failure

Organism: Caenorhabditis elegans
Source: Alliance of Genome Resources disease annotations
Evidence codes: IEA electronic annotation

A respiratory failure that is characterized by inadequate gas exchange by the respiratory system in neonates.

Associated genes (2):
- abt-4 (ABC transporter domain-containing protein): implicated via orthology, IEA based on ABCA3 (Hsa)
- hgap-1 (Rap-GAP domain-containing protein): implicated via orthology, IEA based on RALGAPA1 (Hsa)

Further genes annotated to more specific terms (4):
- glna-2 (Putative glutaminase 2;glutaminase)
- glna-1 (glutaminase)
- glna-3 (Putative glutaminase 3)
- tnc-2 (Troponin C)

Identifier: DOID:11161
Synonyms: respiratory failure of newborn
Parent terms: is a respiratory failure
Child terms with annotated genes: congenital myopathy 15 (1); developmental and epileptic encephalopathy 71 (3)
